Transcription factor: FOXD3 (forkhead box D3)
Species: Homo sapiens
Database: ChEA3 tissue library, skin
Content: genes co-expressed with the factor in samples of this tissue

Co-expressed genes (300):
SOX10 MMP17 ST3GAL4 TMCC2 MFSD12 CABLES1 HMG20B SEMA4C TBC1D16 TNFRSF14 CLCN7 TTYH2 CYGB AMDHD2 SFTPC LZTS1 FTLP12 SLC23A2 MLPH GPR143 DBNDD1 GPAT4 BMF PNMA3 MLANA
CAPN3 TUBB4A RPP25 WDR81 PLP1 CYP27A1 CITED1 KCNAB2 TBC1D7 VSTM2B FAM53B SLC18B1 HRH2 DIPK1B IL17D MSC GMPR MAP3K11 QPRT ST6GALNAC3 PNMA6A GCNT2 CYB561A3 AP1S2 IGSF8
RENBP GYG2 TPCN2 FBLL1 SLC6A8 CORO7 SLC1A4 LINGO1 PIR TYRP1 SSTR4 IRF4 LAPTM4B OCA2 DCAF12L1 TRIB2 CERS1 CRACD DIPK1C TYR SLC37A1 CDK2 SLC12A7 C10orf90 ITPKB
CENPVL1 RP11-141O19.1 PPM1H TRIM63 MICAL1 RASGEF1C MLEC RNF144A SORT1 AIF1L MRPL44 TEKTIP1 CTSF ANO5 CENPVL3 LGALS3BP RRAGD PPP1R37 GPRC5B SCARB1 COL9A3 TYRO3 SLC7A8 GPR19 SLC45A2
HPDL NRTN ST6GAL1 OBSL1 TAMALIN CNNM3 PODXL2 ARHGEF11 GGA2 OLFM1 MCF2L TTYH3 WHRN ITM2C FOXO4 ATP1A1 PAX3 NUDT10 ITPK1 NHLRC4 CBX3P7 PLEKHH1 CCDC154 SYT3 PEBP1
C19orf12 HACL2 SCAMP5 LGI3 RP11-240G22.1 TLE1 MELTF ABR CRYL1 BAMBI PMEL MBP PDZD4 ACP5 LPCAT1 KRTAP21-1 ABCD1 HERC2 RASSF3 MARCKSL1 QPCT CYBA C2orf72 ADCY5 TBX22
BCL2A1 TMEM178B DUSP4 P2RX7 CHST8 VAT1 MGAT5B CTNNB1 SNCA RAP1GAP LTO1P1 PEPD VRTN KLHDC3 MC1R CA14 SLC4A2 RBPMS2 GYPC CBX2 CLDN6 ZSCAN10 CHST13 SLC5A10 BRSK1
C16orf96 SLC8A2 GAL3ST3 CDK5R1 NSG1 RAB32 ASAH1 SMO ZNF749 DIRAS1 CNMD NPM2 TMEM198 TBX2 SYT6 CHST10 JPH3 HTR1A ASPNAT CCL3 CTD-2537I9.19 MMP15 ZIC3 ZIC2 JPH4
ZFYVE27 SLC24A5 HPS4 ACADS PARP10 LRRC45 GJA3 HACD3 SLC7A3 SOX13 ADGRL1 BACE2 TRPV2 PATZ1 RIMS4 KIF1A ALX1 PHLPP1 SEMA6A MCRIP2P1 ITLN2 CRISPLD1 RAC3 COL26A1 SLC29A1
GNG7 GLMP LIMD2 ACCSL CCDC92B ZIC5 TTLL4 LIN28B C19orf84 DAPK1 MAGEL2 VARS2 DLGAP1 DDB1 GIGYF1 PSD2 ALPL GDF1 GIPC3 GREB1 RCOR2 PHF21B ENHO RP11-554D14.2 RAB17
PRKCG PTPRS TMEM140 OTX2 KIT HES3 PLCG1 RP11-726G1.1 PALM3 YBX2 LAMA1 CYP2U1 MTMR9LP NMRK2 LARGE1 HPCAL1 PLOD3 ENTREP2 SNCB MSX2P1 MAD1L1 HSF4 RCC2 LMTK1 MITF
MIMS2 TRPM1 DHX30 MYO9B FCRLA CAMKV IGLON5 PFKM GPM6B POLR3G GRIK5 PLXNB1 SCN4A RUNX3 STXBP1 CTSD FGF17 CHST4 CROCC PRXL2B TCN2 SMPDL3B H1-9P CEP131 SLC25A13
